Organism: Homo sapiens
Source: Harmonizome dataset CCLE Cell Line Gene Expression Profiles
Set type: cell line
Association: gene-cell line associations by differential expression of gene across cell lines
Measurement: gene expression by microarray

High expression (254):
NRP2, NFYA, P4HA3, LRP12, SNAPC1, RCN3, ERMP1, PDCD1LG2, PRRC1, COLGALT1, FRS3, DEFB124, P4HA1, SNX16, CD274, C10orf55, LOC100505664, TAF8, FOXP4, PLGRKT, UHRF2, CLTC-IT1, RIC1, NID2, WDFY1,
DVL1, ASPH, RAD54B, BYSL, OARD1, GNB1, LOC100132891, PUM3, CCSER2, TOMM6, C7orf57, FN1, LINC00173, ALDH18A1, ADAM17, P3H3, OPA1, CCNL2, LAPTM4A, PJA2, SDF4, SSU72, HORMAD2, RGS3, INTS11,
SLC25A32, SLC66A1LP, GOLGA4, C18orf54, ACBD3, EMC2, CDH13, SUN3, ATP2B1, GK2, DERL1, HHIPL2, LPP, STAM2, GOLGA3, DRC1, LTBP4, PDP1, BICRAL, CRTAP, INHBA, C1QL1, MASTL, UBE2W, AGXT2,
SHOX2, SNAPC3, LSM11, EHD4, AK3, WNT2B, ARMC1, FBXL4, MTFR1, TMF1, BAALC-AS2, ENPP2, WNT5B, COL6A2, CPNE3, AGTR1, IGDCC4, DEFB125, HAUS6, MRPS10, CA13, RP1, SCRN2, FNIP1, AURKAIP1,
CFAP58, ATP1A2, TBC1D2, GOLT1B, LINC00612, GATAD1, TMEM68, CALU, TNIP3, OPN4, ARHGAP21, RANBP6, ADAM10, BAALC, CHST5, QPCTL, ITGB3, LOC284080, LRIG1, REG1CP, BRD10, HS3ST3A1, JAK2, RBM12B, TAF2,
UBE2J2, VLDLR, SSR3, NPC1, ARMC3, C10orf88, ZFP64, P4HA2, TRBV25-1, TRIM6, COL6A1, COG5, TMEM106A, IL12B, OGA, IGF2R, IBTK, IGIP, CDC37L1, ENPP1, RTP3, XPNPEP3, SLC12A8, OR4N4, MTBP,
DRD4, ZRANB1, MTX3, ADAM12, CLINT1, HJURP, SCG5, UTS2, FLJ38717, CREB5, SMARCA2, XYLT2, HIF1A, SLC35E1, PCDHGC3, AZIN1, STARD8, FHAD1, CLXN, ADAMTS2, HPD, TRAV8-3, TTC39B, LYSMD3, IFRD1,
DIP2A, TGIF1, DIP2C, RUFY2, IL1RAP, TIMP4, CRYBG2, LINC00313, PILRA, LHFPL2, TTBK2, TM9SF4, CLEC11A, LOC100130872, SULT1C2, NUDCD1, MAP1LC3C, SLC17A5, GPATCH2L, VIRMA, TRAV17, SLC35A2, CCBE1, HACD3, SCAMP1,
NOD1, HDLBP, MOCS1, B3GALT6, GPC4, PNPLA3, INSYN2A, SEC23A, SLC25A28, SPAG9, TBC1D8B, TAF1L, COG1, PKP4, CYRIA, LMNB2, TAS2R38, ALDH7A1, LOC401317, PODNL1, CAGE1, RB1CC1, RRBP1, STX16, TMEM119,
KIR3DL1, NBN, RBL2, LMAN1, H6PD, SPAG11B, PDIA5, PDAP1, GID4, COG6, STRIP2, CEP120, G0S2, KNTC1, CLCN6, HM13, TMEM44, BTN3A1, KDELR2, INSIG1, CKAP4, CHSY1, ECSCR, METRNL, AZU1,
CHRDL1, RAB2A, ACAP2, CREB3L2

Low expression (314):
TBCK, RABIF, MRPL1, MED17, INTS5, SDR39U1, SRCAP, TMEM126B, KRT19P2, UBE2Q1, FAM120AOS, EED, CT62, MAEA, IFNAR1, USE1, PI4KB, DRC3, GRAP2, PMVK, EIF5, SDHAF2, SURF2, MRPL50, CCDC184,
BCL7B, AASDHPPT, TRNAU1AP, KPTN, KIR2DL1, ZNF513, KRT24, ZFTA, ATMIN, PP14571, SWSAP1, SRSF3, HIKESHI, GON7, GPR45, DNAJC30, VAX2, AMELX, NXF3, PLRG1, DLAT, SRSF8, NDUFB1, PKDREJ, ZNF33B,
NME3, FKRP, ADI1, ADCK1, TRIM26, DPP3, C1orf74, LOC100128361, PDPK1, SPIB, SAYSD1, NAXE, ARHGAP30, OIT3, EXOC6, SEPHS2, IMMP1L, PKN1, VPS11, GTF2I, LYRM2, ADAM1A, DHX9, MICOS10, VPS16,
EIF4G2, FANCF, PRPF19, SAMD15, GRIN3B, DCAF5, HNRNPM, LOC100506286, KHNYN, EDDM3A, PAFAH1B2, MYH6, OR2F1, USP38, LAMTOR1, TMEM218, ZNF575, BRCC3, C1orf53, KCNC2, COX20, ARMC5, C2orf42, TPRKB, IGHV3-72,
LIM2, PIGC, ADAT3, LOC100506557, FBXW5, LINC00543, KRTAP1-1, MRPL35, CRCP, ZBED5, THADA, DBR1, ZNF195, CACNG2, CWF19L2, ZW10, C22orf46P, SLC38A3, EPC2, SURF1, TRMT10C, CHAC2, TRIOBP, FGF7, ZNF326,
LLPH, R3HCC1, UBXN2B, PHOSPHO2, PTRHD1, CLP1, PRR19, ALMS1, SVBP, ENSA, H3C7, YTHDF2, POPDC2, ABHD11, MRPL21, BCR, NCOA6, RMND5B, PPIEL, H1-10, TRMT1L, PSMD4, MBD6, C1QTNF2, POLR2L,
LAMTOR3, EIPR1, CENPBD1P, SNRPD1, TARBP2, RPS6KB1, PSMB4, KCTD1, HINT2, SMDT1, RING1, DCTN5, BPTF, MRPS14, LOC90784, AP5M1, NFE2, SMIM12, EBF4, LOC643072, MIR3682, CWC15, LINC00226, FKBPL, PIGY,
MTG1, LANCL2, TEX261, AVP, AGPAT3, U2AF2, PTGDR2, PDCD6, SLC22A6, CHMP4B, COMMD1, CPT2, CNIH2, PUS3, CD2BP2, CHURC1, GNAO1-AS1, TRMO, MSRB1, DGKZ, HYAL3, MRPS22, TMEM135, CELA2B, ZNF107,
HEATR9, FAHD1, MRPL53, HIP1R, EI24, ANKRD49, LRCH4, SAGE1, TOR2A, POLR2A, SLC49A3, ZNF428, TMEM126A, HMBS, COPS9, ZNF688, UFD1, NFYC, ZNF556, APRT, SNAP47, ATP6V0E2, ARFGAP2, NDUFS2, ACAA2,
SETD1A, ZNF180, POGLUT1, FFAR1, E4F1, ARHGDIG, TTPAL, GPR25, VDAC3, ZNF510, TIMCC, NDUFB10, CPXM2, L1TD1, SCAND1, HDAC8, NSUN5, LOC100505912, ACP2, H1-2, CTBP1-DT, AP4S1, LOC100127974, FLJ23867, BORCS8,
DHX40, NPFF, ACAD8, ATG10, COP1, EIF2B1, PARD6A, QRICH2, ALB, IL3RA, PPP1R10, UTP14A, SGF29, PPEF2, RAX, COX8C, HRAS, TYROBP, YARS2, CHMP4A, BCDIN3D, MRPL57, GRWD1, RPS6KB2, DIRAS1,
CFAP57, ELAC1, CAT, IGHV2-5, MSRA, SMARCAD1, LSR, POLR3C, ZNHIT2, PTPRN, SIRAL1, GBP1P1, RMI2, ZNF207, ARMC7, COQ4, ZNF397, THUMPD2, LCMT2, ENO1-AS1, NDUFA8, LMOD2, TRA2A, AGO1, API5,
RAD51C, PMCHL2, PXMP2, INTS7, TRIM61, HMCES, ATG2A, FIBP, ZSCAN32, FUZ, NIFK, ZBTB14, PSMB7, RPS19BP1

Gene set: BFTC909
disease: carcinoma, transitional cell (Cell Line Ontology, CLO_0001949)
